Organism: Homo sapiens
Source: miEAA, NPInter precursor

microRNAs (3):
hsa-mir-107, hsa-mir-6838, hsa-mir-98

microRNA set: CLDN11
